Osteoma
Homo sapiens, DisGeNET, all sources

UMLS: C0029440
Class: Neoplastic Process

Score 0.1 to 0.3 (4):
- APC (APC regulator of Wnt signaling pathway)
- GNAS (GNAS complex locus)
- ATM (ATM serine/threonine kinase)
- C11orf65 (chromosome 11 open reading frame 65)

Score below 0.1, mostly text-mined (2):
- AR (androgen receptor)
- CTNNB1 (catenin beta 1)
